# NIK-->noncanonical NF-kB Signaling

Organism: Homo sapiens
Source: Enrichr library Reactome Pathways 2024
Set type: genes taking part in a curated pathway
Resource: https://reactome.org/download-data

Genes (46):
ADRM1 BTRC CHUK CUL1 FBXW11 MAP3K14 NFKB2 PSMA1 PSMA2 PSMA3 PSMA4 PSMA5 PSMA6 PSMA7 PSMB1 PSMB2 PSMB3 PSMB4 PSMB5 PSMB6 PSMB7 PSMC1 PSMC2 PSMC3 PSMC4
PSMC5 PSMC6 PSMD1 PSMD11 PSMD12 PSMD13 PSMD14 PSMD2 PSMD3 PSMD6 PSMD7 PSMD8 RELB RPS27A SEM1 SKP1 UBA3 UBA52 UBB UBC UBE2M
